GO term: Arp2/3 complex binding
Species: Sus scrofa
Database: Gene Ontology annotations
Description: Binding to an Arp2/3 complex, a protein complex that contains two actin-related proteins, Arp2 and Arp3, and five novel proteins (ARPC1-5).
Identifier: GO:0071933
Parent terms: is a protein-containing complex binding
Aspect: molecular function
Evidence codes: IBA biological aspect of ancestor; IEA electronic annotation

Genes annotated directly (2):
- WHAMM (WASP homolog associated with actin, golgi membranes and microtubules): enables, IBA; IEA
- GMFB (glia maturation factor beta): enables, IEA; IBA

Genes annotated directly: enables, IBA (6):
WASF3, NCKIPSD, WASF2, LOC110256054, WASF1, JMY

Genes annotated directly: enables, IEA (5):
- AVIL (advillin)
- DNAI3 (dynein axonemal intermediate chain 3)
- GMFG (glia maturation factor gamma)
- IQGAP2 (IQ motif containing GTPase activating protein 2)
- SNX9 (sorting nexin 9)
